Organism: Homo sapiens
Source: miEAA, miRTarBase mature

microRNAs (1):
hsa-miR-26b-5p

microRNA set: SCGB1D2
